# M15.21 Gene transcription

Organism: Homo sapiens
Source: BloodGen3 blood transcription modules
Method: co-expression across 16 blood transcriptome conditions

Genes (42):
GATAD1, POLR1F, PKD2, ZMYND19, NOP16, SIGMAR1, NAA15, GATB, DET1, ATRIP, ZNF792, FAM50B, DAG1, LARP1B, ZNF175, CDAN1, DEMA1, WDR77, WDR12, DEPDC5, MTAP, RNFT2, ZNF480, RTL6, EMC1,
CILK1, SHLD2, SLC35F2, DUT, PLPP6, WRN, SPDL1, PREPL, SLC25A12, NOP14, LOC143543, TBC1D9B, UPF3B, NFX1, TIGD5, AAMP, NFE2L3

Module aggregate: A2
